Organism: Homo sapiens
Source: DisGeNET, all sources
Class: Finding

Score 0.1 to 0.3 (10):
ADA, CFAP410, COL2A1, COL11A1, INPPL1, DDR2, SRP54, SLC35D1, SBDS, DNAJC21

Disease: Anterior rib cupping
UMLS: C1846154
